factor XIII deficiency
Rattus norvegicus, Alliance of Genome Resources disease annotations

A blood coagulation disease that is characterized by easy bleeding, has symptom prolonged umbilical cord bleeding, epistaxis, bleeding of the gums, menorrhagia, recurrent miscarriages, abnormal scar formation and wound healing, and hemarthrosis, and has material basis in autosomal recessive inheritance of mutation of the F13A1 or F13B gene, which encodes Factor XIII, formally known as fibrin stabilizing factor.

Identifier: DOID:2211
Synonyms: F13B-RELATED CONDITION; Factor XIII Deficiencies; factor XIII deficiency disease; hereditary factor XIII deficiency disease; Laki-Lorand factor deficiency
Parent terms: is a autosomal recessive disease; is a hemorrhagic disease; is a Inherited Blood Coagulation Disease; is a Coagulation Protein Disorders
Evidence codes: IEA electronic annotation

Associated genes (3):
- F13a1 (coagulation factor XIII A1 chain): implicated via orthology, IEA based on F13A1 (Hsa), F13a1 (Mmu)
- F13b (coagulation factor XIII B chain): implicated via orthology, IEA based on F13B (Hsa)
- Lman1 (lectin, mannose-binding, 1): implicated via orthology, IEA based on LMAN1 (Hsa)
